Organism: Homo sapiens
Source: ChEA3 tissue library, innate immunity
Content: genes co-expressed with the factor in samples of this tissue

Co-expressed genes (300):
ZFP36, FOSL2, SNAI1, NR4A2, JUNB, TIPARP, MAP3K8, NDEL1, FOSB, STX11, TAMALIN, GADD45B, KLF4, TNFAIP3, JOSD1, NR4A1, BHLHE40, ARL5B, PDE4B, CCNL1, PER1, GTPBP1, RASSF5, GPR183, NRARP,
KLF9, NR4A3, NFKBIA, REC8, HES1, PPP1R15B, CHMP1B, NFKBIZ, MCL1, DUSP2, ZBTB43, PIGA, LCP2, DUSP1, SMAD7, MEFV, RNF19B, NLRP3, KLF10, ZC3HAV1, CYLD, TRIM26, RGS1, ELF4, GPR132,
CHMP4BP1, FEM1C, RELA, THAP2, RIPK2, ELK1, PRDX3P1, PMAIP1, PELI1, XBP1, IER5, ZC3H12A, ARID5A, PTGES3P1, NOCT, DCP1A, RIPK1, OXCT2P1, ATP10A, CYRIA, MIDN, GARIN4, AREG, OASL, SOCS3,
RNF149, SMURF1, PNRC1, NCOA7, PIM3, PML, CMAHP, OTUD1, TAGAP, JAK2, ATXN7, SP140L, HELZ2, OSER1, TRAF1, PFKFB3, HIVEP2, PRDM8, TDRD7, IFI44, MASTL, TP53INP2, TICAM1, TLDC2, IMPDH1P10,
TNFSF9, DHX58, PHF11, IL15RA, RBBP8, RP5-966M1.6, N4BP2L1, HSPE1P26, HDX, PLAGL1, PTGS2, RBBP6, IL10RA, IL7, RP13-228J13.8, NOD2, GMEB2, PTGER4, AC009950.1, ZNF331, ELL, ZNF503, ATXN7L1, CEBPD, STIMATE-MUSTN1,
WHAMM, AIFM3, HCAR2, RIGI, TRIM25, CLCF1, CDK16, RP11-274B21.3, ZNF277, GTF2B, IL15, TRAF3IP2, CGAS, DDX60L, SHFL, GCH1, SLC25A28, IL27, KLF6, CMPK2, MX2, IER2, IFIH1, RBM7, CCL4,
ETV3, FBXW4P1, AC006978.6, HERC6, RUNX3, PLSCR1, USP42, HMGN1P3, DYRK3, RAPGEF2, SLAMF7, NEURL3, GALNT3, TNFAIP8, BCL3, TP53BP2, ZNFX1, RP2, ABTB2, DENND4A, PRMT2IP, BATF2, STARD8, ATF3, ACOD1,
SAV1, SLC9A8, MS4A4E, MYLIP, RP13-228J13.6, PRDM1, HLA-L, TNF, IL10, OSR2, PLK3, PLEKHG2, MAMLD1, SOCS1, CCDC9, NAMPT, TEC, DENND1A, CR1L, ICAM1, TENT4A, TNRC18P1, CCNJ, KBTBD2, BCL2A1,
C17orf107, RNF122, ETS2, ELOVL7, ASTL, PHACTR1, ZBTB42, MAFF, SIK3, POLR1F, GNA13, PDGFRL, RP11-253I19.4, TRIP10, RPS6KC1, PHACTR4, RELT, RIN2, PTPN1, RGS17P1, CFLAR, RBM22, ZNF276, C11orf96, IFIT1P1,
CCL4L2, WBP4, KRT8P42, DNAJB9, IL1R1, IRF1, STAT4, KCNA3, CASP5, FOS, TGIF1, AFG2B, NFKB2, BLZF1, RNF138, MGAM, APOL6, RABGEF1, TENT2, TNIP3, RCSD1, RND1, IL1RN, ERO1B, TMEM88,
SLCO3A1, CFAP144P2, ANKLE2, ENHO, CDC14A, CD274, PANX1, RP11-12A2.1, UBE2FP1, CYP21A2, CLK1, HERC5, SSTR2, CWC25, BACH1, GALR2, PRPF3, RTP4, PALM2AKAP2, EPSTI1, B4GALT5, NOD1, SLC7A5, DNAJB6, NKX3-1,
DDX60, ZNF394, AC104650.1, SMIM3, GBP2, BIRC2, ATF7IP2, CH17-472G23.4, C4orf33, TMEM217, RP11-274B21.12, ACOX3, NXF1, CTNNBL1, HIC1, ZNRF2, RIPOR3, DCUN1D3, NECTIN2, RBKS, SPATA2, EZH2, HCG4P11, TMEM62, DUSP10

Transcription factor: CSRNP1 (cysteine and serine rich nuclear protein 1)
